# otopalatodigital syndrome type 1

Organism: Mus musculus
Source: Alliance of Genome Resources disease annotations
Evidence codes: IEA electronic annotation

An otopalatodigital syndrome spectrum disorder characterized by cleft palate, mild skeletal anomalies including digital anomalies, and conductive deafness caused by ossicular anomalies that has material basis in heterozygous or hemizygous mutation in exon 3, 4, or 5 of the FLNA gene on chromosome Xq28.

Associated genes (1):
- Flna (filamin, alpha): implicated via orthology, IEA based on FLNA (Hsa)

Identifier: DOID:0111783
Synonyms: OPD1; OPD I SYNDROME; OPD syndrome 1; Opd Syndrome, Type 1; oto-palato-digital syndrome, type 1; oto-palato-digital syndrome, type I
Parent terms: is a X-linked dominant disease; is a otopalatodigital syndrome spectrum disorder
